Organism: Homo sapiens
Source: TISSUES (Jensen lab), knowledge channel; confidence from 1 to 5
Aspect: BrendaTissueOBO

Genes annotated directly (1):
- SLC39A2 (solute carrier family 39 member 2): confidence 4, UniProtKB-RC

Term: portio vaginalis cervicis
Vaginal portion of cervix: the part of the cervix uteri that protrudes into the vagina and is lined with stratified squamous epithelium.
Identifier: BTO:0001850
Parent terms: part of uterine cervix
